GO term: pyruvate carboxylase activity
Species: Sus scrofa
Database: Gene Ontology annotations
Description: Catalysis of the reaction: ATP + bicarbonate + pyruvate = ADP + 2 H+ + oxaloacetate + phosphate.
Identifier: GO:0004736
Parent terms: is a ligase activity, forming carbon-carbon bonds
Aspect: molecular function
Evidence codes: IBA biological aspect of ancestor; IEA electronic annotation

Genes annotated directly (1):
- PC (pyruvate carboxylase): enables, IEA; IBA
